Disease: Annular Epidermolytic Ichthyosis
Species: Homo sapiens
Database: Rat Genome Database disease ontology annotations
Description: A rare clinical variant of epidermolytic ichthyosis (EI) characterized by the presence of a blistering phenotype at birth and the development from early infancy of annular polycyclic erythematous scales on the trunk and extremities. (Orphanet)
Identifier: DOID:9005778
Synonyms: AEI; annular epidermolytic ichthyosis; CIEHK
Parent terms: is a autosomal dominant disease; is a epidermolytic hyperkeratosis
Child terms with annotated genes: Annular Epidermolytic Ichthyosis 1 (2); Annular Epidermolytic Ichthyosis 2 (1)
Evidence codes: EXP inferred from experiment; IAGP association of genotype and phenotype

Genes annotated directly (2):
- KRT1 (keratin 1): IAGP from ClinVar PMID:25741868
- KRT10 (keratin 10): EXP from CTD
